head and neck carcinoma
Homo sapiens, DISEASES (Jensen lab), knowledge channel; confidence from 1 to 5

A head and neck cancer that has material basis in epithelial cells and is located in the upper aerodigestive tract, including the lip, oral cavity (mouth), nasal cavity, paranasal sinuses, pharynx, and larynx.

Identifier: DOID:1542
Synonyms: carcinoma of neck; carcinoma of the neck
Parent terms: is a head and neck cancer; is a carcinoma
Child terms with annotated genes: head and neck squamous cell carcinoma (7)

Genes annotated directly: confidence 5, MedlinePlus (7):
PTEN, PIK3CA, TP53, HRAS, FAT1, NOTCH1, CDKN2A
